Organism: Homo sapiens
Source: Harmonizome dataset ProteomicsDB Cell Type and Tissue Protein Expression Profiles
Set type: cell type or tissue
Association: protein-cell type or tissue associations by differential expression of protein across tissues and cell types
Measurement: protein expression by mass spectrometry

High expression (81):
- ASL (argininosuccinate lyase)
- TST (thiosulfate sulfurtransferase)
- GRHPR (glyoxylate and hydroxypyruvate reductase)
- ACAA2 (acetyl-CoA acyltransferase 2)
- SHMT1 (serine hydroxymethyltransferase 1)
- ALDH4A1 (aldehyde dehydrogenase 4 family member A1)
- CYB5A (cytochrome b5 type A)
- ECHS1 (enoyl-CoA hydratase, short chain 1)
- RIDA (reactive intermediate imine deaminase A)
- ACSL1 (acyl-CoA synthetase long chain family member 1)
- CAT (catalase)
- ACADSB (acyl-CoA dehydrogenase short/branched chain)
- CRYZ (crystallin zeta)
- ACY1 (aminoacylase 1)
- MPST (mercaptopyruvate sulfurtransferase)
- PGM1 (phosphoglucomutase 1)
- EPHX1 (epoxide hydrolase 1)
- ACO1 (aconitase 1)
- GALK1 (galactokinase 1)
- SCP2 (sterol carrier protein 2)
- AKR1A1 (aldo-keto reductase family 1 member A1)
- HIBCH (3-hydroxyisobutyryl-CoA hydrolase)
- ALDH6A1 (aldehyde dehydrogenase 6 family member A1)
- UGP2 (UDP-glucose pyrophosphorylase 2)
- MMUT (methylmalonyl-CoA mutase)
- GLUD1 (glutamate dehydrogenase 1)
- DCXR (dicarbonyl and L-xylulose reductase)
- FAH (fumarylacetoacetate hydrolase)
- HADH (hydroxyacyl-CoA dehydrogenase)
- TKFC (triokinase and FMN cyclase)
- HSD17B4 (hydroxysteroid 17-beta dehydrogenase 4)
- P4HB (prolyl 4-hydroxylase subunit beta)
- FTH1 (ferritin heavy chain 1)
- SORD (sorbitol dehydrogenase)
- ACAA1 (acetyl-CoA acyltransferase 1)
- MGST1 (microsomal glutathione S-transferase 1)
- DECR1 (2,4-dienoyl-CoA reductase 1)
- GSTO1 (glutathione S-transferase omega 1)
- HSF1 (heat shock transcription factor 1)
- PCK2 (phosphoenolpyruvate carboxykinase 2, mitochondrial)
- HAGH (hydroxyacylglutathione hydrolase)
- ACAT1 (acetyl-CoA acetyltransferase 1)
- POR (cytochrome p450 oxidoreductase)
- QDPR (quinoid dihydropteridine reductase)
- ACADM (acyl-CoA dehydrogenase medium chain)
- ETFA (electron transfer flavoprotein subunit alpha)
- HADHA (hydroxyacyl-CoA dehydrogenase trifunctional multienzyme complex subunit alpha)
- PEBP1 (phosphatidylethanolamine binding protein 1)
- NIPSNAP1 (nipsnap homolog 1)
- BKGD (beta-keto-L-gulonate decarboxylase)
- NIT2 (nitrilase family member 2)
- IDH1 (isocitrate dehydrogenase (NADP(+)) 1)
- IVD (isovaleryl-CoA dehydrogenase)
- ACADVL (acyl-CoA dehydrogenase very long chain)
- PCCA (propionyl-CoA carboxylase subunit alpha)
- HSDL2 (hydroxysteroid dehydrogenase like 2)
- CPT2 (carnitine palmitoyltransferase 2)
- LSS (lanosterol synthase)
- ABCD3 (ATP binding cassette subfamily D member 3)
- SLC25A13 (solute carrier family 25 member 13)
- ECH1 (enoyl-CoA hydratase 1)
- PRDX3 (peroxiredoxin 3)
- PDIA4 (protein disulfide isomerase family A member 4)
- GALE (UDP-galactose-4-epimerase)
- SOD2 (superoxide dismutase 2)
- SAR1B (secretion associated Ras related GTPase 1B)
- ADH5 (alcohol dehydrogenase 5 (class III), chi polypeptide)
- CBR1 (carbonyl reductase 1)
- EBP (EBP cholestenol delta-isomerase)
- ECI1 (enoyl-CoA delta isomerase 1)
- RETSAT (retinol saturase)
- RRBP1 (ribosome binding protein 1)
- ACOX1 (acyl-CoA oxidase 1)
- ECI2 (enoyl-CoA delta isomerase 2)
- GOT1 (glutamic-oxaloacetic transaminase 1)
- ACOT13 (acyl-CoA thioesterase 13)
- HADHB (hydroxyacyl-CoA dehydrogenase trifunctional multienzyme complex subunit beta)
- SEC23A (SEC23 homolog A, COPII component)
- TMEM205 (transmembrane protein 205)
- PDIA5 (protein disulfide isomerase family A member 5)
- HSD17B7 (hydroxysteroid 17-beta dehydrogenase 7)

Low expression (664):
DNAJC2, TNPO2, KPNA4, STRIP1, CNOT3, PDCL3, QRICH1, TRIM28, KLC1, RNF214, PRKRA, HARS2, TMX3, MYCBP, COG1, DHX16, GLS, PIK3R4, MRPS31, EIF1AD, ZNF207, SLC25A24, STAMBP, UBXN7, SIN3A,
GRWD1, THUMPD1, SLC25A12, NUP214, PAPOLA, FABP5, PFKP, UBLCP1, PACS1, LARP7, OGA, SRI, NUDCD3, PPP1R10, HEATR3, CSK, AIP, FADD, SREK1, SAAL1, THOC5, PRPF38B, PCNP, SYPL1, PPP3CA,
HEATR5B, PTBP3, NCBP1, SUPT5H, BCAT2, HEATR1, ESYT2, TMEM43, NELFCD, PPIH, STX5, EPS15L1, NIPSNAP2, ASCC2, COPS3, PIK3C2A, DAZAP1, TRRAP, CSNK2B, STX4, MCMBP, EIF4G2, XRCC1, GIT1, PKM,
LIG3, PAFAH1B1, ABCF3, CSNK2A1, PARN, PLCG1, TMPO, SEH1L, PRKCI, PPP2R5E, NELFB, TNPO1, RAE1, SSU72, SMN1, PPP6R3, MAPRE1, RRAS2, VPS33A, GNL1, TOR1AIP1, CCDC6, DDX6, ADRM1, DIMT1,
EXOSC8, MAP4, SET, SAE1, GTF2F1, XRN2, HNRNPD, ZRANB2, MRPL47, MEPCE, FKBP15, TPD52L2, EMC2, OPA1, MTPN, GTF3C3, INTS13, COG7, EXOC4, PRKCD, STK39, XPO1, PCIF1, KIF2A, RPE,
HK1, RBM17, STRBP, SCRN1, GTF3C1, STK24, NLE1, GRB2, ZFR, TSG101, RBBP5, EIF4E2, ZC3H15, MAP2K2, LCMT1, PPM1G, NOSIP, MARK2, PPP1CB, SRP19, SEPTIN9, GAR1, ARFGEF1, BAZ1B, DHX36,
EIF3F, TAF6, HNRNPUL1, ATP1B3, POLR1D, KPNB1, MEAK7, TMA16, ACTL6A, CARS1, DDX41, SMPD4, ELOB, CAMK2G, SRSF11, PRPF6, SH3GLB1, DSTN, RUVBL1, EMD, HNRNPUL2, RBM10, NAP1L4, SMS, PXN,
IDH3A, SRPK2, VPS28, EXOSC5, PFDN2, WAC, TRIP4, METTL1, RPS27A, POLR1C, DHPS, S100A11, NDRG3, DNAJA2, RUVBL2, RANBP1, UBR5, HCFC1, TRIP10, CRNKL1, PLIN3, CLINT1, MMS19, PKN1, GORASP2,
RNF20, GPKOW, STAM, UPF2, PRPF4, DYNC1LI2, ALDOA, NUP58, GPD2, KDM3B, TSNAX, GET4, DDX39A, PIGT, CCT3, CAB39, CCAR1, EXOSC4, RBM42, WDR12, UBE2M, CSE1L, BAG6, PTPN1, EIF2B5,
UBXN6, UBAP2L, PPP4R3A, AAK1, TTC27, TERF2, DHX8, EXOC5, PDPR, DDX50, NUP188, PIP4K2C, PSMD10, SF3A1, UBA3, ILF3, SMC3, DNAJC10, PIN1, SSB, EMC3, TBCB, ABCF2, BUB3, PSMC6,
RTF1, WDR43, NOP9, MIOS, ABHD12, DIS3L2, PDCD6IP, ARHGAP1, COPS5, MTA2, SAFB, SERBP1, MRPS15, SF1, DR1, TUBA1C, CHERP, DHX30, U2AF2, ALG1, LRPAP1, PPP1R12A, RECQL, NSUN2, ZC3HAV1,
FLII, COPS4, AKAP8L, SH3GL1, DCTN1, EFTUD2, DNAJC8, RPRD2, KDM1A, LSM4, SHC1, SDCBP, OXA1L, DAP3, TXNDC17, GOPC, DIS3, CHD4, EIF4H, UBE2N, NUP155, IRF2BPL, WASF2, RCC1, CFAP20,
SUGT1, UPF1, TCEA1, RBM25, SNU13, FUS, LAS1L, DDX23, PHAX, LPCAT1, ATXN10, FUBP1, ELAVL1, DCPS, VKORC1, COG4, KHSRP, UBL7, BIRC6, SMC1A, ANAPC1, RPL36, CNOT2, BRD2, HMGB2,
TPD52, CIRBP, PLOD3, YTHDF2, FAM50A, APIP, CGGBP1, PUF60, CHLSN, WDR5, TCOF1, EIF2AK2, PELO, CNN2, GPS1, HIKESHI, MAPK15, RRP9, PAXBP1, CHCHD3, SF3A2, HERC4, DYNC1LI1, VPS29, CUX1,
NMD3, RPS6KA1, VBP1, GTF3C4, BRK1, GNL3, EWSR1, MTHFD1L, ABCC1, SUB1, CDC23, DDX17, ITPR3, RBM14-RBM4, PDCD5, ACOT7, HNRNPH1, PYGB, FHOD1, YKT6, CPSF6, CCAR2, BRCC3, PDCD11, RNMT,
TLE3, G3BP2, HNRNPF, OXCT1, ACBD3, SNX1, CHAMP1, MAPK1, API5, ARMC10, COPS6, NUMA1, IPO9, DDX20, SEPTIN2, GDI1, DHX15, UCHL3, STX16, GET3, AGO2, EIF5B, SNRNP40, LSG1, RING1,
DCTN4, SYAP1, MRPS18B, MYBBP1A, OTUB1, RPA2, SLC4A1AP, TMX1, PBRM1, POP1, H1-10, CTR9, MRPS35, G6PD, PRPF3, SUPV3L1, CZIB, PRPF40A, STXBP3, COG5, ATP6V1C1, ARHGEF7, OSBPL8, CRKL, DCTN2,
TRMT112, SCAMP3, TOMM40, GNS, UBA2, RRP15, PCBP1, MRPS26, RPA1, UBE2H, ANXA11, CACYBP, SFPQ, FLNA, UTP4, PNN, EIPR1, CCNK, TBC1D10B, SON, POLR1A, FXR1, NUP88, DDX47, LRRFIP1,
TRIM32, FXR2, GSK3B, ARMC1, SRSF3, SH3BP1, ATP5MF, EXOC1, ADNP, NUP133, CDC27, HNRNPM, NUBP1, NUTF2, AKAP8, MRPL4, SNW1, CMTR1, RBM27, EHD4, WDR77, CHMP4B, MMGT1, HDHD5, PTPN2,
TCERG1, GMPS, PPP2R1A, UBE2Z, IQGAP1, RPS12, CAPRIN1, MRPS14, RTRAF, ALYREF, ZC3H18, GTF2I, BRIX1, SEPHS1, UBE2O, RCC2, ZC3H11A, GTPBP4, NARS1, PCBP2, CRK, EXOC2, PPP1CA, TMX2, SCRIB,
ZYX, APEX1, RPL27, PPIL1, DBNL, SGTA, LSM1, COPG2, LMNB2, AP3B1, HNRNPAB, GGCT, NUDT2, AHCTF1, CPSF2, CKAP5, NUFIP2, CPNE1, NAE1, EMC8, RFC2, CTBP1, CERT1, CAPZA1, RANGAP1,
NUP37, ATP6V1B2, RBM12, HCCS, RBM22, ADPGK, RAD50, RAB3GAP1, NUP93, SNAP23, PPP1R7, SUGP1, USP39, EHD1, PDS5B, HGS, ARFGAP1, NAP1L1, SRSF1, IRF2BP1, PIGK, ATP6V1G1, HDAC1, LYAR, MACROH2A1,
PRKDC, DDX5, PABPC1, HSPH1, MRPL58, SARNP, NIBAN2, MRPL38, VPS50, SMARCB1, NUP35, CPSF7, GATAD2A, TBCD, PPT1, RAB10, PCNA, ARIH1, DDX42, PSMA5, SNRPD1, NONO, PYCR2, SFN, LUC7L3,
TPR, BCAS2, TRMT1, SUMO1, NPM1, SRM, THOC2, SF3B1, SAMM50, RBM8A, CBX5, HNRNPLL, XPO5, RAB7A, NHP2, MRPS22, HNRNPL, MRPL50, SSRP1, NOP58, ZPR1, PPP2R2A, ABCF1, ITPA, SUN1,
CHMP1A, PSME4, INTS3, EIF3G, PBDC1, DPF2, WDR82, BLMH, RALY, SCAF8, PDAP1, YBX1, TNPO3, TMOD3, PPP4R2, XRN1, MRPS6, PTGES3, EIF3I, SYMPK, VPS4A, BMS1, NUDC, CDK5, MYO9B,
UBTF, CC2D1A, NUP205, WTAP, TCP1, PA2G4, RABL6, ZC3H4, DNAJC19, CHP1, NCBP2, CNOT1, UBE3C, USP7, RNF114, GTF3C5, NT5C3A, ENSA, RBM39, SNRNP70, EBNA1BP2, EIF3B, GNPDA1, CTPS1, COPS2,
CPSF3, SF3B3, C1QBP, SMARCC1, VASP, UBR4, ARMC6, SSBP1, THOC3, DNM1L, HUWE1, LSM3, GTPBP1, DNAAF5

Set: liver
1: A large very vascular glandular organ of vertebrates that secretes bile and causes important changes in many of the substances contained in the blood (as by converting sugars into glycogen which it stores up until required and by forming urea). 2: Any of various large compound glands associated with the digestive tract of invertebrate animals and probably concerned with the secretion of digestive enzymes. (BRENDA Tissue and Enzyme Source Ontology, BTO_0000759)
